microRNA set: primitive erythrocyte differentiation (GO:0060319)
Species: Mus musculus
Database: miEAA, GO Annotations indirect mature

microRNAs (34):
- mmu-miR-146a-5p
- mmu-miR-290a-5p
- mmu-miR-181a-5p
- mmu-miR-17-5p
- mmu-miR-381-3p
- mmu-miR-15a-5p
- mmu-miR-3065-5p
- mmu-miR-377-3p
- mmu-miR-339-5p
- mmu-miR-1192
- mmu-miR-106a-5p
- mmu-miR-20b-5p
- mmu-miR-499-5p
- mmu-miR-181d-5p
- mmu-miR-181c-5p
- mmu-miR-543-3p
- mmu-miR-466f-3p
- mmu-miR-329-3p
- mmu-miR-466i-3p
- mmu-miR-126a-3p
- mmu-miR-20a-5p
- mmu-miR-362-3p
- mmu-miR-16-5p
- mmu-miR-340-5p
- mmu-miR-150-5p
- mmu-miR-93-5p
- mmu-miR-29b-3p
- mmu-miR-539-3p
- mmu-miR-324-3p
- mmu-miR-292a-5p
- mmu-miR-136-5p
- mmu-miR-495-3p
- mmu-miR-17-3p
- mmu-miR-181b-5p
